Organism: Schizosaccharomyces pombe
Source: PomBase single-locus phenotype annotations

Genes whose perturbation gives this phenotype (1):
- srp54 (RNA-binding signal recognition particle subunit Srp54): srp54+ (wild_type, Knockdown, western blot used in manual assertion) PMID:7969124

Phenotype: decreased SRP-dependent cotranslational protein targeting to membrane during vegetative growth
A cellular process phenotype observed in the vegetative growth phase of the life cycle in which the occurrence of SRP-dependent cotranslational protein targeting to the ER membrane is decreased.
Identifier: FYPO:0003446
Synonyms: reduced SRP-dependent cotranslational protein targeting to membrane during vegetative growth
Parent terms: is a abnormal intracellular protein transport during vegetative growth; is a abnormal protein secretion during vegetative growth
